negative regulation of small GTPase mediated signal transduction
Sus scrofa, Gene Ontology annotations

Any process that stops, prevents, or reduces the frequency, rate or extent of small GTPase mediated signal transduction.

Identifier: GO:0051058
Synonyms: down regulation of small GTPase mediated signal transduction; down-regulation of small GTPase mediated signal transduction; downregulation of small GTPase mediated signal transduction; negative regulation of small GTPase-mediated signal transduction
Parent terms: is a regulation of small GTPase mediated signal transduction; is a negative regulation of intracellular signal transduction
Regulates: negatively regulates small GTPase-mediated signal transduction
Child terms with annotated genes: negative regulation of Rac protein signal transduction (2); negative regulation of Rho protein signal transduction (13); negative regulation of Ras protein signal transduction (16)
Aspect: biological process
Evidence codes: IBA biological aspect of ancestor; IEA electronic annotation

Genes annotated directly (8):
- ARHGAP17 (Rho GTPase activating protein 17): involved in, IBA
- ARHGAP25 (Rho GTPase activating protein 25): involved in, IBA; IEA
- ARHGAP29 (Rho GTPase activating protein 29): involved in, IBA
- ARHGAP45 (Rho GTPase activating protein 45): involved in, IBA
- CD2AP (CD2 associated protein): involved in, IEA
- CGNL1 (cingulin like 1): involved in, IEA
- SH3BP1 (SH3 domain binding protein 1): involved in, IBA; IEA
- SLIT2 (slit guidance ligand 2): involved in, IEA

Further genes annotated to more specific terms (31):
- ARHGAP44 (Rho GTPase activating protein 44)
- NUP62 (nucleoporin 62)
- SPRY3 (sprouty RTK signaling antagonist 3)
- CCDC125 (coiled-coil domain containing 125)
- FLCN (folliculin)
- DLC1 (DLC1 Rho GTPase activating protein)
- SPRY1 (sprouty RTK signaling antagonist 1)
- KCTD13 (potassium channel tetramerization domain containing 13)
- FBP1 (fructose-bisphosphatase 1)
- LZTR1 (leucine zipper like post translational regulator 1)
- CUL3 (cullin 3)
- RASAL1 (RAS protein activator like 1)
- DAB2IP (DAB2 interacting protein)
- KCTD10 (potassium channel tetramerization domain containing 10)
- CHORDC1 (cysteine and histidine rich domain containing 1)
- RASA3 (RAS p21 protein activator 3)
- RASIP1 (Ras interacting protein 1)
- ARHGAP30 (Rho GTPase activating protein 30)
- SYNGAP1 (synaptic Ras GTPase activating protein 1)
- ARHGAP24 (Rho GTPase activating protein 24)
- EPHB2 (EPH receptor B2)
- SPRY2 (sprouty RTK signaling antagonist 2)
- HEG1 (heart development protein with EGF like domains 1)
- STAMBP (STAM binding protein)
- TNFAIP1 (TNF alpha induced protein 1)
- MFN2 (mitofusin 2)
- RASAL3 (RAS protein activator like 3)
- SCAI (suppressor of cancer cell invasion)
- KANK1 (KN motif and ankyrin repeat domains 1)
- RASA2 (RAS p21 protein activator 2)
- MAPKAP1 (MAPK associated protein 1)
